GO term: stress response to cadmium ion
Species: Caenorhabditis elegans
Database: Gene Ontology annotations
Description: Any process that results in a change in state or activity of a cell or an organism (in terms of movement, secretion, enzyme production, gene expression, etc.) as a result of a disturbance in organismal or cellular homeostasis caused by a cadmium ion stimulus.
Identifier: GO:1990170
Synonyms: response to cadmium ion stress
Parent terms: is a response to cadmium ion; is a stress response to metal ion
Child terms with annotated genes: detoxification of cadmium ion (2)
Aspect: biological process
Evidence codes: IDA direct assay; IEP expression pattern; IMP mutant phenotype

Genes annotated directly (10):
- pgp-7 (P-GlycoProtein related): involved in, IEP PMID:17888400
- cdr-1 (CaDmium Responsive): involved in, IDA PMID:12189149; IEP PMID:12189149; IEP PMID:15652154
- cdr-3 (CaDmium Responsive): involved in, IEP PMID:15652154
- cdr-2 (CaDmium Responsive): involved in, IEP PMID:15652154; IMP PMID:21784035
- pgp-3 (Multidrug resistance protein pgp-3): involved in, IEP PMID:17888400
- fshr-1 (G-protein coupled receptors family 1 profile domain-containing protein): involved in, IMP (occurs in intestinal cell) PMID:26360906
- cdr-4 (CaDmium Responsive): involved in, IEP PMID:15652154
- pgp-4 (P-GlycoProtein related): involved in, IEP PMID:17888400
- pgp-5 (P-GlycoProtein related): involved in, IEP PMID:17888400; IMP PMID:17888400
- natc-1 (Protein MAK10 homolog): involved in, IMP PMID:25330323

Further genes annotated to more specific terms (2):
hmt-1, pcs-1
